# growing cell tip

Organism: Nakaseomyces glabratus CBS 138
Source: Gene Ontology annotations
Aspect: cellular component
Evidence codes: IEA electronic annotation

The region at either end of the longest axis of a cylindrical or elongated cell, where polarized growth occurs.

Genes annotated directly: located in, IEA (8):
CAGL0F04609g, CAGL0F06545g, CAGL0I10494g, CAGL0K09790g, CAGL0K12892g, CAGL0L08448g, CBK1, RHO1

Further genes annotated to more specific terms (12):
CAGL0F00671g, CAGL0F05269g, CAGL0G08822g, CAGL0J03168g, CAGL0J05632g, CAGL0L12144g, CAGL0M11396g, CAGL0M11968g, FKS1, GAS2, GLC7, ROM2

Identifier: GO:0035838
Synonyms: growing cell end
Parent terms: is a site of polarized growth; is a cell tip
Child terms with annotated genes: old growing cell tip (3); new growing cell tip (4); cell cortex of growing cell tip (9); plasma membrane of growing cell tip (1)
